Organism: Homo sapiens
Source: Harmonizome dataset GO Biological Process Annotations 2023
Set type: biological process
Association: gene-biological process associations from curated gene annotations
Measurement: association by literature curation

Genes (8):
- RIPK1 (receptor interacting serine/threonine kinase 1)
- CLC (Charcot-Leyden crystal galectin)
- GLI3 (GLI family zinc finger 3)
- EBF4 (EBF transcription factor 4)
- FAS (Fas cell surface death receptor)
- LMBR1L (limb development membrane protein 1 like)
- FASLG (Fas ligand)
- AKT1 (AKT serine/threonine kinase 1)

Gene set: T cell apoptotic process
Any apoptotic process in a T cell, a type of lymphocyte whose defining characteristic is the expression of a T cell receptor complex. (Gene Ontology, GO_0070231)
Link: http://amigo.geneontology.org/amigo/term/GO_0070231
